TOP1MT (Homo sapiens): relations recorded in curated interaction databases

TOP1MT interacts with ANLN (BioGRID) [PMID 31586073]; CDK2 (IntAct/BioGRID) [PMID 26496610]; CEP89 (BioGRID) [PMID 33961781]; CHD4 (BioGRID) [PMID 32744500]; CHMP4C (BioGRID) [PMID 31586073]; CIT (BioGRID) [PMID 31586073]; ECT2 (BioGRID) [PMID 31586073]; H2BC21 (BioGRID) [PMID 35271311]; KIF14 (BioGRID) [PMID 31586073]; KIF20A (BioGRID) [PMID 31586073]; KIF23 (BioGRID) [PMID 31586073]; LEO1 (IntAct/BioGRID) [PMID 26496610]; MAGEA1 (IntAct/BioGRID) [PMID 26496610]; MCM5 (BioGRID) [PMID 25963833]; NFKB1 (BioGRID) [PMID 35271311]; NR2C2 (BioGRID) [PMID 30463901]; NUP58 (IntAct/BioGRID) [PMID 26496610]; PRC1 (BioGRID) [PMID 31586073]; PRPS1 (IntAct/BioGRID) [PMID 26496610]; SLFN11 (BioGRID) [PMID 33536335]; SMURF1 (BioGRID) [PMID 34662580]; SSRP1 (BioGRID) [PMID 35271311]; TFG (IntAct/BioGRID) [PMID 26496610]; TOP1 (BIND/BioGRID) [PMID 14594810, 35271311]; TP53 (IntAct/BioGRID) [PMID 25402006].
TOP1MT interacts with ZFP36L2 (BioGRID) [PMID 29449217]; ZRANB1 (BioGRID) [PMID 35944360].